positive regulation of midbrain dopaminergic neuron differentiation
Homo sapiens, miEAA, miRPathDB GO Biological process mature

microRNAs (4):
- hsa-miR-4268
- hsa-miR-4448
- hsa-miR-5192
- hsa-miR-6772-3p
